microRNA set: CDC37L1
Species: Homo sapiens
Database: miEAA, NPInter mature

microRNAs (154):
hsa-miR-146a-3p hsa-miR-575 hsa-miR-3137 hsa-miR-323a-3p hsa-miR-524-3p hsa-miR-580-3p hsa-miR-485-3p hsa-miR-2116-3p hsa-miR-330-3p hsa-miR-621 hsa-miR-578 hsa-miR-642a-5p hsa-miR-363-3p hsa-miR-214-3p hsa-miR-943 hsa-miR-145-3p hsa-miR-548t-5p hsa-miR-106b-3p hsa-miR-302d-3p hsa-miR-548x-3p hsa-miR-516b-3p hsa-miR-4290 hsa-miR-4251 hsa-miR-181b-5p hsa-miR-301a-3p
hsa-miR-520d-3p hsa-miR-148a-3p hsa-miR-519c-3p hsa-miR-579-3p hsa-miR-526b-3p hsa-miR-497-3p hsa-miR-543 hsa-miR-643 hsa-miR-942-5p hsa-miR-20a-3p hsa-miR-532-3p hsa-miR-519d-3p hsa-miR-7-2-3p hsa-miR-25-3p hsa-miR-154-3p hsa-miR-587 hsa-miR-4291 hsa-miR-205-3p hsa-miR-7-1-3p hsa-miR-30c-1-3p hsa-miR-92b-3p hsa-miR-16-1-3p hsa-miR-130a-3p hsa-miR-106a-3p hsa-miR-101-3p
hsa-miR-151a-3p hsa-miR-3159 hsa-miR-367-3p hsa-miR-583 hsa-miR-5688 hsa-miR-570-3p hsa-miR-222-3p hsa-miR-4277 hsa-miR-2113 hsa-miR-595 hsa-miR-181d-5p hsa-miR-516a-3p hsa-miR-1470 hsa-miR-33b-3p hsa-miR-23a-3p hsa-miR-143-3p hsa-miR-150-3p hsa-miR-1184 hsa-miR-129-1-3p hsa-miR-1301-3p hsa-miR-548p hsa-miR-1224-3p hsa-miR-30a-3p hsa-miR-4325 hsa-miR-449b-3p
hsa-miR-761 hsa-miR-1197 hsa-miR-338-3p hsa-miR-3065-3p hsa-miR-1323 hsa-miR-130b-3p hsa-miR-3117-3p hsa-miR-194-5p hsa-miR-147b-3p hsa-miR-589-3p hsa-miR-493-3p hsa-miR-548n hsa-miR-520h hsa-miR-1278 hsa-miR-5195-3p hsa-miR-32-3p hsa-miR-146b-3p hsa-miR-1276 hsa-miR-3143 hsa-miR-548d-3p hsa-miR-142-3p hsa-miR-92a-1-5p hsa-miR-6838-5p hsa-miR-20b-3p hsa-miR-4274
hsa-miR-93-3p hsa-miR-646 hsa-miR-1183 hsa-miR-4317 hsa-miR-15a-3p hsa-miR-302b-3p hsa-miR-617 hsa-miR-1283 hsa-miR-641 hsa-miR-141-3p hsa-miR-30e-3p hsa-miR-103a-2-5p hsa-miR-2276-3p hsa-miR-487a-3p hsa-miR-495-3p hsa-miR-30d-3p hsa-miR-4282 hsa-miR-1236-3p hsa-miR-657 hsa-miR-3169 hsa-miR-4311 hsa-miR-301b-3p hsa-miR-513a-3p hsa-miR-562 hsa-miR-770-5p
hsa-miR-17-3p hsa-miR-15b-3p hsa-miR-424-3p hsa-miR-1263 hsa-miR-3120-3p hsa-miR-519b-3p hsa-miR-503-5p hsa-miR-10b-3p hsa-miR-22-3p hsa-miR-107 hsa-miR-494-3p hsa-miR-325 hsa-miR-374b-3p hsa-miR-30b-3p hsa-miR-548o-3p hsa-miR-5590-3p hsa-miR-23b-3p hsa-miR-548c-3p hsa-miR-4289 hsa-miR-195-3p hsa-miR-1468-5p hsa-miR-3163 hsa-miR-520g-3p hsa-miR-335-3p hsa-miR-1-3p
hsa-miR-922 hsa-miR-2054 hsa-miR-519a-3p hsa-miR-545-3p
